# monocarboxylic acid transport

Organism: Macaca mulatta
Source: Gene Ontology annotations
Aspect: biological process
Evidence codes: IEA electronic annotation

The directed movement of monocarboxylic acids into, out of or within a cell, or between cells, by means of some agent such as a transporter or pore.

Genes annotated directly: involved in, IEA (12):
- SLC16A1 (solute carrier family 16 member 1)
- SLC16A11 (solute carrier family 16 member 11)
- SLC16A13 (solute carrier family 16 member 13)
- SLC16A14 (solute carrier family 16 member 14)
- SLC16A3 (solute carrier family 16 member 3)
- SLC16A4 (solute carrier family 16 member 4)
- SLC16A5 (solute carrier family 16 member 5)
- SLC16A6 (solute carrier family 16 member 6)
- SLC16A7 (solute carrier family 16 member 7)
- SLC16A8 (solute carrier family 16 member 8)
- SLC6A11 (solute carrier family 6 member 11)
- SLC6A12 (solute carrier family 6 member 12)

Further genes annotated to more specific terms (107):
- MPC2 (mitochondrial pyruvate carrier 2)
- PLA2G2F (phospholipase A2 group IIF)
- PLA2G1B (phospholipase A2 group IB)
- ABCB4 (ATP binding cassette subfamily B member 4)
- ABCC4 (ATP binding cassette subfamily C member 4)
- SLC27A1 (solute carrier family 27 member 1)
- FABP12 (fatty acid binding protein 12)
- SLC10A5 (solute carrier family 10 member 5)
- PPARD (peroxisome proliferator activated receptor delta)
- SLC16A12 (solute carrier family 16 member 12)
- SLC44A2 (solute carrier family 44 member 2)
- APOE (apolipoprotein E)
- SLC2A1 (solute carrier family 2 member 1)
- DRD2 (dopamine receptor D2)
- MFSD2A (MFSD2 lysolipid transporter A, lysophospholipid)
- FABP3 (fatty acid binding protein 3)
- PROCA1 (protein interacting with cyclin A1)
- FABP6 (fatty acid binding protein 6)
- SLC10A2 (solute carrier family 10 member 2)
- SLC22A2 (solute carrier family 22 member 2)
- F6W7U4
- ABCG2 (ATP binding cassette subfamily G member 2)
- SLC27A6 (solute carrier family 27 member 6)
- SLC22A7 (solute carrier family 22 member 7)
- FABP4 (fatty acid binding protein 4)
- SLC44A4 (solute carrier family 44 member 4)
- PLA2G2C (phospholipase A2 group IIC)
- CD36 (CD36 molecule)
- SLC16A9 (solute carrier family 16 member 9)
- MPC1L (mitochondrial pyruvate carrier 1 like)
- ATP8B1 (ATPase phospholipid transporting 8B1)
- SLC27A3 (solute carrier family 27 member 3)
- NMUR2 (neuromedin U receptor 2)
- PLA2G5 (phospholipase A2 group V)
- SLCO1B3 (solute carrier organic anion transporter family member 1B3)
- SLC5A8 (solute carrier family 5 member 8)
- PMP2 (peripheral myelin protein 2)
- TSPO2 (translocator protein 2)
- PLA2G3 (phospholipase A2 group III)
- ABCC11 (ATP binding cassette subfamily C member 11)
- SLC44A3 (solute carrier family 44 member 3)
- SLCO1C1 (solute carrier organic anion transporter family member 1C1)
- SLCO2A1 (solute carrier organic anion transporter family member 2A1)
- PLA2G4A (phospholipase A2 group IVA)
- SLC27A4 (solute carrier family 27 member 4)
- ABCD3 (ATP binding cassette subfamily D member 3)
- FABP9 (fatty acid binding protein 9)
- OC90 (otoconin 90)
- FABP5 (fatty acid binding protein 5)
- PNPLA8 (patatin like phospholipase domain containing 8)
- BDKRB2 (bradykinin receptor B2)
- SLC26A7 (solute carrier family 26 member 7)
- SLC10A1 (solute carrier family 10 member 1)
- PLA2G12B (phospholipase A2 group XIIB)
- SLC22A6 (solute carrier family 22 member 6)
- SLC51B (SLC51 subunit beta)
- SLC17A5 (solute carrier family 17 member 5)
- CRABP2 (cellular retinoic acid binding protein 2)
- ABCD4 (ATP binding cassette subfamily D member 4)
- ABCD2 (ATP binding cassette subfamily D member 2)
- RPS6KB1 (ribosomal protein S6 kinase B1)
- ABCB11 (ATP binding cassette subfamily B member 11)
- SLC51A (solute carrier family 51 member A)
- ABCD1 (ATP binding cassette subfamily D member 1)
- NHERF1 (NHERF family PDZ scaffold protein 1)
- SLC44A1 (solute carrier family 44 member 1)
- DRD3 (dopamine receptor D3)
- CPT2 (carnitine palmitoyltransferase 2)
- SLC27A2 (solute carrier family 27 member 2)
- SLCO3A1 (solute carrier organic anion transporter family member 3A1)
- GOT2 (glutamic-oxaloacetic transaminase 2)
- SLC5A6 (solute carrier family 5 member 6)
- FABP2 (fatty acid binding protein 2)
- SLC44A5 (solute carrier family 44 member 5)
- SLC22A13 (solute carrier family 22 member 13)
- NOS2 (nitric oxide synthase 2)
- LYN (LYN proto-oncogene, Src family tyrosine kinase)
- LOC717517 (group 10 secretory phospholipase A2)
- SLC22A1 (solute carrier family 22 member 1)
- MPC1 (mitochondrial pyruvate carrier 1)
- SLC25A20 (solute carrier family 25 member 20)
- LEP (leptin)
- SLC5A12 (solute carrier family 5 member 12)
- SLCO1A2 (solute carrier organic anion transporter family member 1A2)
- SLC25A17 (solute carrier family 25 member 17)
- NCOA2 (nuclear receptor coactivator 2)
- SLC6A8 (solute carrier family 6 member 8)
- PLA2G2D (phospholipase A2 group IID)
- ACE (angiotensin I converting enzyme)
- NCOA1 (nuclear receptor coactivator 1)
- ACSL1 (acyl-CoA synthetase long chain family member 1)
- SLC22A8 (solute carrier family 22 member 8)
- SLC27A5 (solute carrier family 27 member 5)
- SLC10A6 (solute carrier family 10 member 6)
- PLA2G12A (phospholipase A2 group XIIA)
- ABCC2 (ATP binding cassette subfamily C member 2)
- FABP1 (fatty acid binding protein 1)
- CPT1B (carnitine palmitoyltransferase 1B)
- DRD4 (dopamine receptor D4)
- LYPLA1 (lysophospholipase 1)
- SLC10A4 (solute carrier family 10 member 4)
- CRABP1 (cellular retinoic acid binding protein 1)
- UCP2 (uncoupling protein 2)
- RBP2 (retinol binding protein 2)
- FABP7 (fatty acid binding protein 7)
- PLA2G2A (phospholipase A2 group IIA)
- PLA2G2E (phospholipase A2 group IIE)

Identifier: GO:0015718
Parent terms: is a carboxylic acid transport
Child terms with annotated genes: acetate transport (1); pyruvate transport (6); bile acid and bile salt transport (23); lactate transport (6); uronic acid transmembrane transport (1); biotin transport (3); creatine transmembrane transport (3); pantothenate transmembrane transport (1); fatty acid transport (71); bile acid secretion (4); aldonate transmembrane transport (1); 5-aminolevulinic acid import across plasma membrane (1); nicotinate transport (2)
